corticosteroids
Homo sapiens, Harmonizome dataset GeneRIF Biological Term Annotations

Set type: biological term
Association: gene-biological term associations from literature-supported statements describing functions of genes
Measurement: association by literature curation

Genes (29):
ABCC1, ACE, ANXA1, ARG1, ARG2, BDKRB1, CFTR, COL1A1, CRHR1, CXCL1, CXCL8, CXCL9, DCAF4, DEFB103B, GLCCI1, IFNG, IL13, IL1B, IL4, LEP, LGALS1, MMP2, MMP9, NR3C1, SERPINA6,
SFTPB, TGFB1, TLR2, ZNF432
